Organism: Homo sapiens
Source: ChEA3 tissue library, fibroblast
Content: genes co-expressed with the factor in samples of this tissue

Co-expressed genes (300):
H4C8, CDC5L, H4C5, HES7, TMEM107, H4C9, TAF1D, NDUFS7, H2BC15, H4C16, H2BC7, CSKMT, FKRP, H4C11, H4C2, H2AC12, SIAE, BLTP3A, DPP9, NPHP1, OSBPL10, H4C1, SHF, ZFR2, GTF2IRD2,
SPAAR, H4C13, UBAP2, H3C13, H2BC3, SCAND3, ANKRD30B, SPIB, H3P4, NCKAP1L, U91328.2, NOP56, H2BC11, NKAP, H2AC15, TTI2, TSPAN10, ODAD1, ARGFXP1, ABCB5, WDR74, EIF4A2, MARCKSL1P2, ATG16L2, ZNF556,
ZNF781, SNHG32, BRAT1, ACSF2, AC098614.2, TMEM120B, H3C12, EFCAB12, GPRC5C, RP5-1100H13.3, CD6, MAGED4, RPL27A, ZNF3, OR51E2, DNAL1, DDX19A, NEDD9, YEATS2, H2AC4, H2BC18, OAZ3, DDX25, CCL16, MATN4,
GPR137C, GFRAL, H2AC8, H2BC12L, H2BC17, RP1-34B20.21, ICAM4, H2AC6, H2AC7, PCDHGB8P, CHAF1B, ZSCAN5A, E2F3P2, LGR6, ATP5PD, AC011380.8, RANBP1, FSD2, H2BC5, H2BC10, ZNF638, RTCA, NT5C3AP1, H2BC4, H2BC8,
CCDC24, ST8SIA1, H4C14, LINC00265-3P, XYLT2, RABGGTB, TUBD1, INMT, OXA1L, WDR31, SULT1C2, H2AC21, BRIX1, AL049794.1, KCNMB4, CACNG8, ISCA1, SAMD13, ARGFX, BHMT, H3C15, H3C14, C12orf57, ZGLP1, BP-21201H5.1,
S1PR3, RPL14P1, AC010522.1, AC111200.2, GNL3, SLC28A2, ZNF277, DACT3, H3C8, LAIR1, ZNF500, MATCAP2, H2BP2, ZNF383, AZU1, PTCH2, C19orf48P, H3C11, NEK8, ZNF835, SLC24A4, NUGGC, NPIPB4, GGA1, H2BC9,
H4C15, DPPA4, KMT5AP1, CTD-2369P2.10, DPEP1, FGD2, SCUBE2, RP11-38O23.4, OPRK1, PEX26, HINT3, PGPEP1, RAB37, AQP6, LNX2, BPNT1, AP1M1, C20orf144, RP5-859M6.1, MAPK12, IDO2, ZFP91-CNTF, DAND5, GCM1, CCAR1,
HEMK1, SGO1, C19orf67, NPAP1P3, H3C3, ZNF623, DAGLB, GNPTAB, PPP1R13L, AMT, VPS50, SLC1A6, SAFB2, H3C2, SYAP1, RBPJL, GPR4, GSTO2, KIF6, KLHL2, CTD-2347I17.1, EPHA3, SYT12, LRAT, NPM1P41,
ZSWIM1, SLC16A10, ANKRD62, HS3ST2, LILRA5, ICA1L, KIAA0586, ZNF90P3, RASGRP3, MAP3K11, ASRGL1, PRMT7, MICA, AC004386.4, ZNG1C, H2AC16, H2AC25, RP11-701H24.9, CRCP, PLCD4, TEDDM1, ELOA3BP, ADGRD2, ANKS4B, C5AR2,
H2BC12, SGSM2, NPM1P14, IBA57, H3C10, ZNF273, ING5, H2AC18, CTD-3020H12.3, ZNF75A, MOK, NDRG3, H2AC2P, H3C1, NGRN, POU2F3, FOXR2, RP1-62D2.4, AKIP1, ANKRD13D, ZNF8, HLCS, NOX5, RPL13A, SEC22A,
EHMT1, H4C6, H2BC26, LASP1NB, SYTL1, MIGA1, PTCH1, SATB2, ZG16, FER1L4, ZSCAN31, RPL7L1, ZNF382, HNF1B, GON4L, ADGRF1, MS4A2, PCDH9, CSF2RA, NDUFB1, ACOXL, SCLY, RP11-804M7.1, NMNAT1, H2AC11,
MSX1, ZNF969P, RPL21, RASGEF1B, TP53AIP1, SC22CB-1E7.1, RP11-628J14.1, SERAC1, SUMO2P17, GTF3C5, HMOX2, ELAPOR1, VENTX, ADRB1, SLC5A5, PPIAL4G, CELF4, PPIE, PMS2P2, RP11-570L14.1, SLC25A45, PLPP2, MIR9-1HG, KY, H4C4

Transcription factor: DBP (D-box binding PAR bZIP transcription factor)
